Organism: Homo sapiens
Source: Harmonizome dataset GeneRIF Biological Term Annotations
Set type: biological term
Association: gene-biological term associations from literature-supported statements describing functions of genes
Measurement: association by literature curation

Genes (21):
- ACADSB (acyl-CoA dehydrogenase short/branched chain)
- CD4 (CD4 molecule)
- CDKN2A (cyclin dependent kinase inhibitor 2A)
- CGB3 (chorionic gonadotropin subunit beta 3)
- CRY2 (cryptochrome circadian regulator 2)
- DMPK (DM1 protein kinase)
- DSP (desmoplakin)
- ERBB2 (erb-b2 receptor tyrosine kinase 2)
- ESR1 (estrogen receptor 1)
- FUT2 (fucosyltransferase 2 (H blood group))
- FUT3 (fucosyltransferase 3 (Lewis blood group))
- GCK (glucokinase)
- GPR161 (G protein-coupled receptor 161)
- HMMR (hyaluronan mediated motility receptor)
- KLK3 (kallikrein related peptidase 3)
- LGALS13 (galectin 13)
- PYGM (glycogen phosphorylase, muscle associated)
- RBFOX1 (RNA binding fox-1 homolog 1)
- RBFOX2 (RNA binding fox-1 homolog 2)
- TLR2 (toll like receptor 2)
- TTR (transthyretin)

Gene set: false
